PMC10337103-13046 2023 2747 MOESM1 ESM.pdf-9-ENSG00000137203 TFAP2A
Homo sapiens, Enrichr library Rummagene transcription factors

Study: PMC10337103
Set type: gene sets mined from supplementary tables of open-access papers
Resource: https://rummagene.com/

Genes (42):
- AGAP1 (ArfGAP with GTPase domain, ankyrin repeat and PH domain 1)
- ARHGEF38 (Rho guanine nucleotide exchange factor 38)
- ASAH1 (N-acylsphingosine amidohydrolase 1)
- BBC3 (BCL2 binding component 3)
- BRI3 (brain protein I3)
- CCDC88C (coiled-coil and HOOK domain protein 88C)
- EEIG1 (estrogen-induced osteoclastogenesis regulator 1)
- ELOVL5 (ELOVL fatty acid elongase 5)
- FAM110B (family with sequence similarity 110 member B)
- GRINA (glutamate ionotropic receptor NMDA type subunit associated protein 1)
- HEBP1 (heme binding protein 1)
- HIGD1A (HIG1 hypoxia inducible domain family member 1A)
- HOXC11 (homeobox C11)
- KLHL8 (kelch like family member 8)
- MAP3K14 (mitogen-activated protein kinase kinase kinase 14)
- MEX3D (mex-3 RNA binding family member D)
- MOB2 (MOB kinase activator 2)
- MRPL23 (mitochondrial ribosomal protein L23)
- MTUS1 (microtubule associated scaffold protein 1)
- NAIF1 (nuclear apoptosis inducing factor 1)
- ORC1 (origin recognition complex subunit 1)
- PCDHB2 (protocadherin beta 2)
- PLCH1 (phospholipase C eta 1)
- RAI2 (retinoic acid induced 2)
- RHOQ (ras homolog family member Q)
- RHOU (ras homolog family member U)
- RPL18A (ribosomal protein L18a)
- RPL22 (ribosomal protein L22)
- RPS2 (ribosomal protein S2)
- SEC24B (SEC24 homolog B, COPII component)
- SLC12A2 (solute carrier family 12 member 2)
- SLC25A33 (solute carrier family 25 member 33)
- SMAGP (small cell adhesion glycoprotein)
- TAOK3 (TAO kinase 3)
- TBC1D4 (TBC1 domain family member 4)
- TNFRSF10A (TNF receptor superfamily member 10a)
- TNFRSF10B (TNF receptor superfamily member 10b)
- TNFRSF10C (TNF receptor superfamily member 10c)
- TNFRSF10D (TNF receptor superfamily member 10d)
- YBX1 (Y-box binding protein 1)
- ZNF524 (zinc finger protein 524)
- ZNF623 (zinc finger protein 623)
